Curated gene-disease associations, DisGeNET
Organism: Homo sapiens

RHYNS syndrome: TMEM67
RIENHOFF SYNDROME: TGFB3
RIGIDITY AND MULTIFOCAL SEIZURE SYNDROME, LETHAL NEONATAL: BRAT1
RING DERMOID OF CORNEA: PITX2
RIPPLING MUSCLE DISEASE 1: CAV3
RIPPLING MUSCLE DISEASE 2 (disorder): CAV3
RITSCHER-SCHINZEL SYNDROME 1: WASHC5
RITSCHER-SCHINZEL SYNDROME 2: CCDC22
ROBINOW SYNDROME, AUTOSOMAL DOMINANT 1: WNT5A, ROR2
ROBINOW SYNDROME, AUTOSOMAL DOMINANT 2: DVL1
ROBINOW SYNDROME, AUTOSOMAL DOMINANT 3: DVL3
RP23 gene: OFD1
RUBINSTEIN-TAYBI SYNDROME 1: CREBBP, EP300
RUBINSTEIN-TAYBI SYNDROME 2: EP300
RUIJS-AALFS SYNDROME: SPRTN
Rabson-Mendenhall Syndrome: INSR
Radial aplasia: ESCO2
Radial bowing: SHOX
Radial polydactyly: SHH, SMO
Radially deviated wrists: PITX1
Radiation Sickness: SOD2
Radiation Syndrome: SOD2
Radiation-Induced Cancer: CEBPA, CD274
Radiolabeled somatostatin analog study: IGF2, PLAG1, HMGA2
Radioulnar Synostosis: TBX22, SMAD6
Radioulnar Synostosis with Amegakaryocytic Thrombocytopenia: HOXA11, MECOM
Rales: GSTP1, IL4
Ramon Syndrome: ELMO2
Rapadilino syndrome: RECQL4
Rasmussen Syndrome: FCER2
Raynaud Disease: GSTM1, GSTT1, IFNA2
Raynaud Phenomenon: GSTM1, GSTT1, IFNA2
Reactive Hemophagocytic Syndrome: HAVCR2
Reactive depression: HDAC5
Reactive systemic amyloidosis: SAA1
Rebound Nystagmus: RPGRIP1
Rectal Stenosis: ZIC3
Rectal Stenosis, CTCAE: ZIC3
Recurrent Low Back Pain: PLAT, SPARC
Recurrent bacterial infection: TCF3
